Chd1 (Chromodomain-helicase-DNA-binding protein 1)
Drosophila melanogaster, ChIP-Atlas target genes

Method: ChIP-seq peaks within 1 kb of the transcription start site, averaged over public experiments; at most 1,000 genes are listed

Genes ranked by mean peak score (1000):
ORY, Hsp70Bb, His2B:CG33904, His2B:CG33898, His2B:CG33896, His2B:CG33894, His2B:CG33892, His2B:CG33890, His2A:CG33865, His2A:CG33862, His2A:CG33850, His2A:CG33847, His2A:CG33844, His2A:CG33841, His2A:CG33838, His2A:CG33835, His2A:CG33832, His2A:CG33808, His2B:CG33868, His2B:CG33910, His2B:CG33908, His2B:CG33906, His2B:CG33902, His2B:CG33900, His2B:CG33888,
His2B:CG33886, His2B:CG33884, His2B:CG33882, His2B:CG33880, His2B:CG33878, His2B:CG33876, His2B:CG33874, His2B:CG33872, His2B:CG33870, nemy, Tpi, sgll, CG2993, Hsp70Ab, Hsp70Aa, Svil, His4:CG33909, His4:CG33905, His4:CG33903, His4:CG33901, His4:CG33889, His4:CG33887, His4:CG33885, His4:CG33883, His4:CG31611,
unc-5, Act5C, Tpst, CG46311, Abd-B, ush, Hsp70Ba, shot, dl, cib, alphaTub84B, Tailor, Sap-r, kek4, mtSSB, Reg-2, Tlk, Rala, CG6785, CG6770, Eip75B, wgn, emc, ec, Hsp83,
CG14965, Shmt, CG3726, Gdap2, AcCoAS, spirit, CG12065, InR, Vha68-2, Cyp6a9, Cyp6a20, His3:CG33866, His3:CG33863, His3:CG33860, His3:CG33857, His3:CG33854, His3:CG33851, His3:CG33848, His3:CG33845, His3:CG33842, His3:CG33839, His3:CG33836, His3:CG33833, His3:CG33815, His3:CG33812,
His3:CG33809, His3:CG33806, His3:CG33803, His3:CG31613, nej, CG13896, ppk8, DIP-alpha, prage, for, Adar, Vps33B, Fur1, Usp47, DnaJ-1, Lk6, Ziz, Obp28a, Glyp, CG4259, Myo31DF, CG6094, galectin, CG5835, TM4SF,
Atpalpha, cnc, Fatp3, CG11961, ftz-f1, Esyt2, Cftr, Dif, Idh, CG6154, Ald1, Lac, FER, betaTub56D, CG7744, IP3K1, kay, Wdr92, Sf3a1, Prestin, Irc, wake, pxb, Pino, CG11883,
Lnk, CG13893, kst, cic, Drsl6, Drsl1, Fuca, CG11714, Msp300, rho, Gadd45, His3:CG33830, His3:CG33827, His3:CG33824, His3:CG33821, His3:CG33818, Prx2, Gdh, Fkbp59, CG3009, CG3164, CG31279, Fntb, pnt, CG13917,
sra, Bin1, CG4238, TER94, vir-1, CG6126, CG31287, Sesn, CG46429, kek1, N, Socs36E, CG17681, htk, CG32816, CG17646, edl, PhKgamma, Pp1-Y1, RpL3, CG6693, sli, snRNP-U1-C, pyd, gukh,
CG5455, kibra, Ppa, Toll-7, Paics, Best1, spin, Hil, CG9945, Chd64, Exn, CG9932, LRP1, CG14757, His2B:CG17949, CG6006, Hsp26, Tsp42Ef, Snp, CG13501, GstE12, sut1, slv, RpL30, robo2,
fz, Galphai, lbk, CG10731, Abl, Trpm, aqz, CG7408, Hnf4, stx, ras, CG15097, CG15082, SNF4Agamma, Wdr62, Ten-m, glec, Lrch, CLIP-190, Acsl, scyl, Ntan1, Piezo, Acbp1, Unc-115a,
CG11050, chn, His2A:CG33829, His2A:CG33826, His2A:CG33823, His2A:CG33820, His2A:CG33817, His2A:CG33814, His2A:CG31618, CG11788, CG10444, puc, IntS14, CG5080, cbt, Tsp, TfIIA-S, Pli, shn, Thor, kuz, CG10433, B4, wun, bun,
p, alpha-Est10, CG8036, Akr1B, tefu, Hsc70-4, Df31, Inos, ro, cu, T48, pyx, CG33229, Sfxn1-3, Gale, CG6293, KrT95D, raw, CG12986, Psc, mbl, PAN3, CG32486, RhoL, Diap1,
Sulf1, Mettl3, CG42663, Npc2a, Mpcp2, Got2, CG43246, MCU, tun, smash, rgn, Taldo, Fhos, CG3735, cora, CG31145, Ubi-p63E, Strip, Gtpx, CG8306, CG8249, CG5707, pkaap, crp, Vha55,
Snx3, Tfb1, Arc2, Oatp30B, Cortactin, AnxB9, aop, CG15531, CG6073, CG34130, Tep2, yem, GstS1, Ctl2, Gnf1, tai, blot, lace, chrb, vimar, CG30156, CG17002, CG31689, Prosap, a,
Pka-R2, CG12128, by, CG7920, Sxl, Jheh2, Dlg5, CG4970, SCaMC, Mfe2, Men-b, CG6051, Dscam1, Pepck1, CG45087, Arc1, CG17746, fz2, nkd, Trx2, nclb, EcR, CG30016, CG30015, Unc-76,
CG16903, mfas, Aps, Uba1, sea, MED25, Hs6st, Rab32, Samuel, CG33453, ken, ImpL2, CG46460, Mrp4, Idgf6, mab-21, CG31674, Gbs-70E, Drat, Tl, CG4293, Appl, Rbfox1, Pgk, Bacc,
aus, mbc, Nup98-96, dco, Tollo, CG7737, CG8026, CG7156, CG45085, 14-3-3epsilon, Nuak, SLC5A11, DJ-1alpha, jar, GEFmeso, CG42697, CG31038, CG42240, Ptp99A, bab2, Gp150, tara, Pits, cno, RpL7-like,
JhI-21, CG34164, LanB2, Sirup, CG7227, Ae2, capt, Tango14, Pgd, Npc2b, Cyp4e2, mld, CG32301, MESR3, CG6966, mfrn, Gp93, ex, Sc2, LpR2, oaf, Slh, sgl, sdt, p38b,
CG9008, arr, bcd, RpL26, CG3902, Ugt302C1, nrv2, RpS11, spir, dlp, RecQ5, Tsp42Ee, Tsp42Ed, stg, ast, S, Jupiter, CG14710, CG30195, CG2852, udd, Cul4, CG14762, EMC7, CG8399,
cv-c, bin3, Lasp, Dab, CG43954, Pde11, CG42354, msi, CG43658, whd, klar, Mocs1, CG6310, jagn, CG2082, fray, RpL23, RpL11, CG7694, CG13531, rdog, Rsbp15, CG4860, Np, Ptpmeg2,
ctp, THADA, Hers, CG32196, BORCS6, loco, Maf1, lilli, NTPase, SMC1, Hsp68, GILT1, CG1146, CG15611, CG12054, ATPsynC, CG8419, SpdS, Calr, Act42A, Cyp6a16, CG4174, CG13380, tna, Myd88,
CG31637, neur, lama, CG46456, UQCR-Q, Meltrin, SPoCk, pico, numb, nuf, RabGGTa, lola, fra, betaTub60D, eIF4G2, CG33111, Rgk1, DIP-iota, CG34345, His2A:CG33859, His2A:CG33856, His2A:CG33853, CG45544, spri, RpL41,
NaCP60E, Shrm, Ogdh, CG8547, CG10527, scrib, plum, chk, CG45092, Ctns, Mmp1, GLS, Lrr47, Fatp1, CG10512, CG45084, BicC, mtd, CG12863, mRpL13, Sar1, CG10602, Su(z)2, CG31075, ena,
sp3, yellow-f, raskol, CG8173, CG10600, Baldspot, eEF1alpha1, bnl, Mob2, CG42524, mRpL55, cdi, Ubi-p5E, ATPsynD, IP3K2, Adgf-A2, Adgf-A, kmr, CG32982, CG3358, Hsp70Bc, CG13334, nrv1, CHKov1, CG11686,
Ace, Ncc69, sesB, AGBE, r, pdgy, Rpn13, CtsL1, Nemp, CG9030, mtgo, Orp8, wnd, chb, CG42788, AsnS, His4:CG33899, His4:CG33897, His4:CG33895, His4:CG33893, His4:CG33891, RpS20, CG17271, tou, CG15482,
siz, path, CG10581, p23, caps, Tfb5, Rtnl1, CG31917, Sqor, Sfp26Ad, Pect, Naam, Gpdh1, CG16972, Sik3, Oatp74D, CG42855, CG42662, QC, gudu, dap, cnn, CG5149, cv-d, boca,
Vps13, Rpe, RpL15, CG30467, Pld, cact, bbg, Ttc7, norpA, mRpL33, Ip6k, Hsp60A, Gip, CG3860, dnr1, ZnT63C, CG14968, drongo, CG16756, CG15784, Echs1, SkpA, Idgf3, rols, drn,
Pvr, CG1142, CG3609, CG34253, CG15390, ttk, CG8468, BTBD9, Atg8a, Sema5c, Fib, CG3085, CG43693, CG1354, Gyf, CG46385, CG17544, Mkp3, MP1, CG34033, CG1648, fabp, Nup93-1, Clic, Pgant6,
yrt, gem, CG46319, RhoGAP18B, Snoo, Pdk1, CG7231, Dek, 18w, pigs, Elp6, Dic1, CG4461, fz4, CG33465, vari, GstE3, CG2924, EDTP, CG3548, CG10737, ATPsynF, jdp, mdy, alt,
CG7655, Sam-S, Hsp70Bbb, Sirt1, DnaJ-H, rdx, jvl, CG31710, Spn88Ea, FASN1, CG3376, CG12290, Tsp42Ea, CG30159, step, luna, CG5853, CG9328, CG5916, Mic26-27, Tmem18, DUBAI, CG13306, Wnt5, CG34054,
CG31759, spg, Apc, foxo, CG13252, Gpo1, Cyp6d4, Treh, GstD1, Eip78C, Eip74EF, Fkbp14, CG1927, CG11815, ps, frtz, PRAS40, CG13912, Xrp1, Nrt, alpha-Est7, RpL37-1, CG5273, rpr, fng,
Map205, CG13970, NAT1, Snx27, PGRP-LF, Mondo, PNUTS, Fam92, CG14207, CG13430, BORCS7, Pde8, KP78b, KP78a, DIP-epsilon, CG13982, Chsy, ptc, nan, CG5966, Oda, CCT5, Hacd2, CG34299, vig,
CG3626, glob1, nod, Aldh, CG42674, Actbeta, how, RpL22, yip2, alpha-Man-IIb, Rcd2, Indy, osp, CG9902, inc, CG14795, Ptp10D, Itpr, inaE, Fancm, CG14253, uri, CG10357, Srp54k, Gen,
fru, RpL10, Dyrk2, VhaAC45, Gnptab, csw, CG7991, CG5151, mam, RN-tre, p130CAS, CG9674, Pez, Hex-A, Gyc76C, Cpr, CG42637, Gapdh2, Etf-QO, CG31705, trio, sqz, cindr, CG5381, CG4995,
alph, CG6023, CG31041, tko, Reg-5, sni, Trxr1, RpL23A, peo, CG12744, cwo, cher, Pgant5, CG5828, CG31816, zip, uzip, MRP, E23, Spn42Da, CG10177, olf413, egr, hdly, Pglym78,
CG30286, CG11882, Spt20, Taf1, hppy, Hsp27, CG4267, CG43711, pyr, pelo, nudC, hoip, cpo, Pka-C1, Oli, Lpin, Hrs, yin, CG4049, CG3253, CG2930, Rdh1, CG15399, IntS6, Hsc70-3,
Rtel1, Fim, CG5445, ACOX1, Ac76E, Tis11, MFS14, E(spl)m3-HLH, heph, CG2003, Ppcs, CG2224, CDase, srp, Spn, porin, SmydA-3, betaCOP, Sp7, RpS28a, Mgat2, Axn, CG1572, Spn27A, Pcd,
CG34310, CG34296, mthl10, Spec2, RpL13A, Dad, CG5704, Dph4, Efa6, CheA56a, CG30122, l(1)G0196, RpS29, Gli, mim, SREBP, CheB42c, CG43072, CG2747, CG14657, Atox1, slim, pum, Ttd14, mRpS26,
IM18, Eglp1, CG43209, CG13698, CG10332, mRpS6, Cip4, rut, Itgbn, Fer2LCH, Fer1HCH, CG42238, yuri, pAbp, fand, CG6191, CG45088, Tdg, Pur-alpha, CG5886, CG14545, trc, stck, CG32221, CAH7,
toc, eEF2, Cyp6a17, blow, Vrp1, miple2, Traf4, GstD4, GstD3, GstD2, Gclm, Dyb, CG9171, CG17625, AMPdeam, corto, Pep, Pdcd4, Cul5, Bicra, P5cr-2, Aldh-III, mor, kraken, Plod
